# placental site trophoblastic tumor

Organism: Rattus norvegicus
Source: Rat Genome Database disease ontology annotations
Evidence codes: ISO sequence orthology

A choriocarcinoma that is characterized by low beta-hCG levels and arises from neoplastic transformation of intermediate trophoblastic cells.

Genes annotated directly (1):
- Gpc3 (glypican 3): ISO PMID:20868507

Identifier: DOID:3596
Synonyms: placental-site gestational trophoblastic neoplasm; placental-site trophoblastic tumors; placental site trophoblastic tumour; placental trophoblastic tumor; placental trophoblastic tumors
Parent terms: is a choriocarcinoma
